# histone deacetylase activity

Organism: Candida albicans SC5314
Source: Gene Ontology annotations
Aspect: molecular function
Evidence codes: IBA biological aspect of ancestor; IEA electronic annotation; IMP mutant phenotype; ISS sequence or structural similarity

Removal of an acetyl group from a lysine residue in a histone.

Genes annotated directly (8):
- RPD3 (Rpd3p): enables, IEA; ISS PMID:11443097; IBA
- HOS1 (histone deacetylase): enables, IMP PMID:40112660; ISS PMID:11443097; IBA
- HDA1 (histone deacetylase): enables, ISS PMID:11404352; ISS PMID:11443097; IBA
- HST1 (histone deacetylase): enables, IEA
- HOS3 (histone deacetylase): enables, ISS PMID:11443097; IBA
- RPD31 (histone deacetylase): enables, IBA
- HOS2 (histone deacetylase): enables, ISS PMID:11443097; IEA; IBA
- HST3 (NAD-dependent histone deacetylase): enables, IMP PMID:20601951

Further genes annotated to more specific terms (3):
HST2 SIR2 CAALFM_C102740CA

Identifier: GO:0004407
Synonyms: histone deacetylase activity (NAD-independent)
Parent terms: is a protein lysine deacetylase activity; is a histone modifying activity
Child terms with annotated genes: histone deacetylase activity, NAD-dependent (5); histone H3K deacetylase activity (4); histone H4K deacetylase activity (3); histone deacetylase activity, hydrolytic mechanism (3)
